negative regulation of hyaluronan biosynthetic process
Canis lupus familiaris, Gene Ontology annotations

Any process that stops, prevents or reduces the frequency, rate or extent of hyaluronan biosynthetic process.

Identifier: GO:1900126
Synonyms: down regulation of hyaluronan anabolism; down regulation of hyaluronan biosynthesis; down regulation of hyaluronan biosynthetic process; down regulation of hyaluronan formation; down regulation of hyaluronan synthesis; down-regulation of hyaluronan anabolism
Parent terms: is a negative regulation of macromolecule biosynthetic process; is a negative regulation of carbohydrate metabolic process; is a regulation of hyaluronan biosynthetic process
Regulates: negatively regulates hyaluronan biosynthetic process
Aspect: biological process
Evidence codes: IEA electronic annotation; ISS sequence or structural similarity

Genes annotated directly (3):
- AP2A1 (adaptor related protein complex 2 subunit alpha 1): involved in, IEA
- CLTC (clathrin heavy chain): involved in, IEA
- TGFB1 (transforming growth factor beta 1): involved in, IEA; ISS
